Organism: Homo sapiens
Source: miEAA, TransmiR Transcription factors precursor

microRNAs (902):
hsa-mir-7160, hsa-mir-6753, hsa-mir-299, hsa-mir-612, hsa-mir-7973-1, hsa-mir-758, hsa-mir-1913, hsa-mir-508, hsa-mir-548at, hsa-mir-370, hsa-mir-342, hsa-mir-548s, hsa-mir-588, hsa-mir-20a, hsa-mir-6805, hsa-mir-548ax, hsa-mir-3121, hsa-mir-770, hsa-mir-5702, hsa-mir-613, hsa-mir-12122, hsa-mir-1278, hsa-mir-4722, hsa-mir-6749, hsa-mir-4314,
hsa-mir-877, hsa-mir-185, hsa-mir-100, hsa-mir-451b, hsa-mir-3129, hsa-mir-29c, hsa-mir-196a-1, hsa-mir-6834, hsa-mir-4440, hsa-mir-9986, hsa-mir-4635, hsa-mir-3650, hsa-mir-6752, hsa-mir-6744, hsa-mir-661, hsa-mir-487a, hsa-mir-592, hsa-mir-7843, hsa-mir-199b, hsa-mir-4777, hsa-mir-6872, hsa-mir-642a, hsa-mir-4718, hsa-mir-6076, hsa-mir-1271,
hsa-mir-6793, hsa-mir-196b, hsa-mir-4708, hsa-mir-4750, hsa-mir-3148, hsa-mir-3690-2, hsa-mir-409, hsa-mir-3675, hsa-mir-4512, hsa-mir-1302-3, hsa-mir-1290, hsa-mir-7110, hsa-mir-378h, hsa-mir-1285-2, hsa-mir-643, hsa-mir-4766, hsa-mir-2278, hsa-mir-4663, hsa-mir-28, hsa-mir-6846, hsa-mir-548x-2, hsa-mir-7111, hsa-mir-6802, hsa-mir-5047, hsa-mir-9500,
hsa-mir-6746, hsa-mir-4473, hsa-mir-4517, hsa-mir-3666, hsa-mir-6506, hsa-mir-378j, hsa-mir-1197, hsa-mir-6857, hsa-mir-4751, hsa-mir-512-2, hsa-mir-335, hsa-mir-6720, hsa-mir-561, hsa-mir-3145, hsa-mir-6757, hsa-mir-8077, hsa-mir-3130-2, hsa-mir-649, hsa-mir-301b, hsa-mir-106b, hsa-mir-609, hsa-mir-4515, hsa-mir-4729, hsa-mir-12132, hsa-mir-103b-2,
hsa-mir-29b-1, hsa-mir-4427, hsa-mir-5194, hsa-mir-3127, hsa-mir-3960, hsa-mir-762, hsa-mir-338, hsa-mir-3155a, hsa-mir-3179-2, hsa-mir-3156-1, hsa-mir-4723, hsa-mir-760, hsa-mir-6821, hsa-mir-181a-2, hsa-mir-4519, hsa-mir-6832, hsa-mir-941-5, hsa-mir-6848, hsa-mir-3154, hsa-mir-3664, hsa-mir-4653, hsa-mir-4435-1, hsa-mir-23a, hsa-mir-454, hsa-mir-548p,
hsa-mir-6513, hsa-mir-936, hsa-mir-6835, hsa-mir-590, hsa-mir-6878, hsa-mir-5004, hsa-mir-654, hsa-mir-5692c-2, hsa-mir-8055, hsa-mir-33a, hsa-mir-3936, hsa-mir-548b, hsa-mir-4280, hsa-mir-4742, hsa-mir-9-3, hsa-mir-665, hsa-mir-6785, hsa-mir-3654, hsa-mir-569, hsa-mir-601, hsa-mir-4677, hsa-mir-7107, hsa-mir-651, hsa-mir-380, hsa-mir-1183,
hsa-mir-4804, hsa-mir-1193, hsa-mir-200c, hsa-mir-6732, hsa-mir-664b, hsa-mir-593, hsa-mir-7155, hsa-mir-129-1, hsa-mir-3680-2, hsa-mir-1255b-2, hsa-mir-6859-3, hsa-let-7b, hsa-mir-4666a, hsa-mir-554, hsa-mir-8075, hsa-mir-1233-2, hsa-mir-4681, hsa-mir-675, hsa-mir-3651, hsa-mir-4505, hsa-mir-548j, hsa-mir-4298, hsa-mir-4266, hsa-mir-4763, hsa-mir-3157,
hsa-mir-27a, hsa-mir-618, hsa-mir-4270, hsa-mir-4468, hsa-mir-4478, hsa-mir-4302, hsa-mir-5588, hsa-mir-193b, hsa-mir-3159, hsa-mir-516b-2, hsa-mir-548h-3, hsa-mir-5698, hsa-mir-7113, hsa-mir-5187, hsa-mir-25, hsa-mir-7854, hsa-mir-16-2, hsa-mir-4688, hsa-mir-544a, hsa-mir-3692, hsa-mir-95, hsa-mir-376c, hsa-mir-10522, hsa-mir-7151, hsa-mir-621,
hsa-mir-99a, hsa-mir-1306, hsa-mir-7847, hsa-mir-582, hsa-mir-668, hsa-mir-4646, hsa-mir-6758, hsa-mir-2861, hsa-mir-17, hsa-mir-3657, hsa-mir-6512, hsa-mir-6756, hsa-mir-16-1, hsa-mir-148b, hsa-mir-6515, hsa-mir-3655, hsa-mir-3116-1, hsa-mir-4285, hsa-mir-7850, hsa-mir-937, hsa-mir-634, hsa-mir-6889, hsa-mir-5093, hsa-mir-125b-2, hsa-mir-6737,
hsa-mir-4727, hsa-mir-500b, hsa-mir-658, hsa-mir-12118, hsa-mir-3151, hsa-mir-3609, hsa-mir-134, hsa-mir-4789, hsa-mir-5001, hsa-mir-4690, hsa-mir-4522, hsa-mir-6511a-3, hsa-mir-128-1, hsa-mir-3658, hsa-mir-3649, hsa-mir-575, hsa-mir-1262, hsa-mir-6851, hsa-mir-3173, hsa-mir-6770-2, hsa-mir-5003, hsa-mir-1260b, hsa-mir-15a, hsa-mir-7855, hsa-mir-4504,
hsa-mir-548d-1, hsa-mir-3945, hsa-mir-6833, hsa-mir-190a, hsa-mir-4513, hsa-mir-4637, hsa-mir-6887, hsa-mir-1229, hsa-mir-449b, hsa-mir-1914, hsa-mir-4257, hsa-mir-194-1, hsa-mir-1281, hsa-mir-5705, hsa-mir-637, hsa-mir-3189, hsa-mir-451a, hsa-mir-4420, hsa-mir-512-1, hsa-mir-4673, hsa-mir-6721, hsa-mir-3198-1, hsa-mir-502, hsa-mir-3605, hsa-mir-10523,
hsa-mir-1226, hsa-mir-6759, hsa-mir-1288, hsa-mir-1302-10, hsa-mir-1248, hsa-mir-2909, hsa-mir-12127, hsa-mir-149, hsa-mir-935, hsa-mir-6791, hsa-mir-6806, hsa-mir-4435-2, hsa-mir-6516, hsa-mir-4772, hsa-mir-6895, hsa-mir-26a-1, hsa-mir-10395, hsa-mir-656, hsa-mir-4451, hsa-mir-4520-2, hsa-mir-676, hsa-mir-4732, hsa-mir-6777, hsa-mir-6766, hsa-mir-6847,
hsa-mir-8076, hsa-mir-7109, hsa-mir-153-1, hsa-mir-3618, hsa-mir-6718, hsa-mir-6861, hsa-mir-8086, hsa-mir-4659a, hsa-mir-503, hsa-mir-941-2, hsa-mir-3200, hsa-mir-6073, hsa-mir-5707, hsa-mir-6727, hsa-mir-431, hsa-mir-485, hsa-mir-1237, hsa-mir-4448, hsa-mir-548ar, hsa-mir-19a, hsa-mir-365a, hsa-mir-26b, hsa-mir-639, hsa-mir-548x, hsa-mir-6775,
hsa-mir-619, hsa-mir-6831, hsa-mir-7845, hsa-mir-22, hsa-mir-602, hsa-mir-6800, hsa-mir-4654, hsa-mir-4308, hsa-mir-663a, hsa-mir-1205, hsa-mir-4803, hsa-mir-532, hsa-mir-589, hsa-mir-3135b, hsa-mir-556, hsa-mir-8072, hsa-mir-489, hsa-mir-1255a, hsa-mir-4524a, hsa-mir-4765, hsa-mir-548d-2, hsa-mir-3179-3, hsa-mir-6864, hsa-mir-3133, hsa-mir-8059,
hsa-mir-1200, hsa-mir-5687, hsa-mir-9902-2, hsa-mir-6852, hsa-mir-6761, hsa-mir-7157, hsa-mir-124-1, hsa-mir-6077, hsa-mir-3163, hsa-mir-2110, hsa-mir-6730, hsa-mir-543, hsa-mir-1244-1, hsa-mir-657, hsa-mir-4665, hsa-mir-3174, hsa-mir-4720, hsa-mir-140, hsa-mir-5010, hsa-mir-136, hsa-mir-1908, hsa-mir-581, hsa-mir-635, hsa-mir-382, hsa-mir-4453,
hsa-mir-5706, hsa-mir-6745, hsa-mir-570, hsa-mir-6772, hsa-mir-4430, hsa-mir-12135, hsa-mir-219a-1, hsa-mir-6747, hsa-mir-182, hsa-mir-6780a, hsa-mir-301a, hsa-mir-3925, hsa-mir-378a, hsa-mir-374a, hsa-mir-6769b, hsa-mir-6870, hsa-mir-3183, hsa-mir-422a, hsa-mir-101-2, hsa-mir-4638, hsa-mir-323a, hsa-mir-11181, hsa-mir-6886, hsa-mir-6776, hsa-mir-3144,
hsa-mir-648, hsa-mir-5583-2, hsa-mir-3156-3, hsa-mir-942, hsa-mir-653, hsa-mir-548au, hsa-mir-3179-1, hsa-mir-6742, hsa-mir-626, hsa-mir-6768, hsa-mir-3128, hsa-mir-1302-8, hsa-mir-216a, hsa-mir-4758, hsa-mir-1227, hsa-mir-5704, hsa-mir-6842, hsa-mir-4633, hsa-mir-4444-1, hsa-mir-548aq, hsa-mir-629, hsa-mir-143, hsa-mir-302a, hsa-mir-1185-2, hsa-mir-1284,
hsa-mir-6866, hsa-mir-3120, hsa-mir-3928, hsa-mir-940, hsa-mir-8089, hsa-mir-6859-4, hsa-mir-3164, hsa-mir-4678, hsa-mir-329-1, hsa-mir-154, hsa-mir-181c, hsa-mir-4503, hsa-mir-1910, hsa-mir-4307, hsa-mir-7150, hsa-mir-323b, hsa-mir-6795, hsa-mir-4260, hsa-mir-320b-2, hsa-mir-6739, hsa-mir-6740, hsa-mir-10396a, hsa-mir-183, hsa-mir-378e, hsa-mir-6797,
hsa-mir-6165, hsa-mir-597, hsa-mir-12125, hsa-mir-11399, hsa-mir-542, hsa-mir-6803, hsa-mir-539, hsa-mir-6771, hsa-mir-941-3, hsa-let-7g, hsa-mir-6876, hsa-mir-4671, hsa-mir-628, hsa-mir-367, hsa-mir-483, hsa-mir-3926-2, hsa-mir-3677, hsa-mir-6511a-2, hsa-mir-339, hsa-mir-411, hsa-mir-6779, hsa-mir-4709, hsa-mir-218-1, hsa-mir-188, hsa-mir-938,
hsa-mir-12136, hsa-mir-583, hsa-mir-604, hsa-mir-8084, hsa-mir-664a, hsa-mir-4645, hsa-mir-6504, hsa-mir-4322, hsa-mir-151a, hsa-mir-5684, hsa-mir-24-2, hsa-mir-548av, hsa-mir-6860, hsa-mir-3921, hsa-mir-922, hsa-mir-4774, hsa-mir-5092, hsa-mir-12129, hsa-mir-302d, hsa-mir-3184, hsa-mir-4289, hsa-mir-300, hsa-mir-873, hsa-mir-487b, hsa-mir-3907,
hsa-mir-492, hsa-mir-5088, hsa-mir-4773-1, hsa-mir-4658, hsa-mir-504, hsa-mir-3688-2, hsa-mir-31, hsa-mir-19b-1, hsa-mir-1469, hsa-mir-6731, hsa-mir-3973, hsa-mir-4783, hsa-mir-1302-1, hsa-mir-4767, hsa-mir-548o-2, hsa-mir-1206, hsa-mir-93, hsa-mir-6789, hsa-mir-107, hsa-mir-6794, hsa-mir-450a-2, hsa-mir-4700, hsa-mir-4443, hsa-mir-4779, hsa-mir-4734,
hsa-mir-1178, hsa-mir-4669, hsa-mir-7162, hsa-mir-32, hsa-mir-4721, hsa-mir-647, hsa-mir-4776-1, hsa-mir-885, hsa-mir-5009, hsa-mir-6735, hsa-mir-1185-1, hsa-mir-2277, hsa-mir-424, hsa-mir-4530, hsa-mir-3170, hsa-mir-484, hsa-mir-4437, hsa-mir-337, hsa-mir-4706, hsa-mir-889, hsa-mir-4474, hsa-mir-10399, hsa-mir-153-2, hsa-mir-6894, hsa-mir-4657,
hsa-mir-617, hsa-mir-2276, hsa-mir-708, hsa-mir-7973-2, hsa-mir-4659b, hsa-mir-495, hsa-mir-6892, hsa-mir-3158-2, hsa-mir-655, hsa-mir-548h-2, hsa-mir-1972-1, hsa-mir-4684, hsa-mir-6729, hsa-mir-5091, hsa-mir-21, hsa-mir-4802, hsa-mir-11401, hsa-mir-8063, hsa-mir-6774, hsa-let-7c, hsa-mir-5690, hsa-mir-5571, hsa-mir-576, hsa-mir-6862-2, hsa-mir-4258,
hsa-mir-4424, hsa-mir-544b, hsa-mir-4707, hsa-mir-941-4, hsa-mir-3143, hsa-mir-30e, hsa-mir-6079, hsa-mir-147b, hsa-mir-6750, hsa-mir-30c-1, hsa-mir-4496, hsa-mir-767, hsa-mir-6783, hsa-mir-3662, hsa-mir-584, hsa-mir-4715, hsa-mir-3122, hsa-mir-4482, hsa-mir-5087, hsa-mir-3619, hsa-mir-4726, hsa-mir-433, hsa-mir-6844, hsa-mir-8079, hsa-mir-1976,
hsa-mir-3661, hsa-mir-302b, hsa-mir-146b, hsa-mir-4293, hsa-mir-3682, hsa-mir-3935, hsa-mir-3115, hsa-mir-6863, hsa-mir-4781, hsa-mir-944, hsa-mir-376a-1, hsa-mir-4276, hsa-mir-181d, hsa-mir-591, hsa-mir-218-2, hsa-mir-449c, hsa-mir-3185, hsa-mir-558, hsa-mir-5197, hsa-mir-4747, hsa-mir-4287, hsa-mir-6501, hsa-mir-186, hsa-mir-6859-1, hsa-mir-3171,
hsa-mir-1296, hsa-mir-6726, hsa-mir-6813, hsa-mir-616, hsa-mir-2054, hsa-mir-607, hsa-mir-494, hsa-mir-4754, hsa-mir-5002, hsa-mir-4794, hsa-mir-1304, hsa-mir-6843, hsa-mir-4733, hsa-mir-6812, hsa-mir-146a, hsa-mir-614, hsa-mir-3160-1, hsa-mir-526a-2, hsa-mir-4441, hsa-mir-6840, hsa-mir-3161, hsa-mir-101-1, hsa-mir-579, hsa-mir-324, hsa-mir-3681,
hsa-mir-144, hsa-mir-1287, hsa-mir-6817, hsa-mir-765, hsa-mir-449a, hsa-mir-1277, hsa-mir-2116, hsa-mir-6132, hsa-mir-548am, hsa-mir-3165, hsa-mir-130b, hsa-mir-1243, hsa-mir-638, hsa-mir-450a-1, hsa-mir-4728, hsa-mir-6798, hsa-mir-3614, hsa-mir-711, hsa-mir-1252, hsa-mir-12117, hsa-mir-4744, hsa-mir-3175, hsa-mir-6502, hsa-mir-6514, hsa-mir-759,
hsa-mir-6738, hsa-mir-4493, hsa-mir-1256, hsa-mir-4724, hsa-mir-4479, hsa-mir-548e, hsa-mir-8082, hsa-mir-12120, hsa-mir-125b-1, hsa-mir-6856, hsa-mir-105-2, hsa-mir-3690-1, hsa-mir-580, hsa-mir-9901, hsa-mir-5583-1, hsa-mir-6810, hsa-mir-1276, hsa-mir-5191, hsa-mir-103a-2, hsa-mir-5589, hsa-mir-545, hsa-mir-6743, hsa-mir-329-2, hsa-mir-548v, hsa-mir-1249,
hsa-mir-3150b, hsa-mir-633, hsa-mir-3610, hsa-mir-432, hsa-mir-615, hsa-mir-29b-2, hsa-mir-6811, hsa-mir-7976, hsa-mir-4730, hsa-mir-4761, hsa-mir-376b, hsa-mir-377, hsa-mir-9898, hsa-mir-12133, hsa-mir-496, hsa-mir-379, hsa-mir-6883, hsa-mir-384, hsa-mir-198, hsa-mir-6809, hsa-mir-12119, hsa-mir-4521, hsa-mir-30a, hsa-mir-650, hsa-mir-203a,
hsa-mir-1302-2, hsa-mir-623, hsa-mir-2682, hsa-mir-3913-2, hsa-mir-562, hsa-mir-5094, hsa-mir-1236, hsa-mir-6124, hsa-mir-6854, hsa-mir-4269, hsa-mir-7977, hsa-mir-4642, hsa-mir-369, hsa-mir-141, hsa-mir-1294, hsa-mir-3913-1, hsa-mir-3529, hsa-mir-7848, hsa-mir-4516, hsa-mir-3691, hsa-mir-15b, hsa-mir-3671, hsa-mir-10397, hsa-mir-155, hsa-mir-548z,
hsa-mir-4691, hsa-mir-4795, hsa-mir-6741, hsa-mir-587, hsa-mir-4660, hsa-mir-4676, hsa-mir-139, hsa-mir-3646, hsa-mir-1286, hsa-mir-4680, hsa-mir-501, hsa-mir-4748, hsa-mir-197, hsa-mir-5700, hsa-mir-4741, hsa-mir-3191, hsa-mir-181b-2, hsa-mir-7153, hsa-mir-1302-11, hsa-mir-3150a, hsa-mir-10525, hsa-mir-6804, hsa-mir-1282, hsa-mir-551a, hsa-mir-345,
hsa-mir-302c, hsa-mir-486-1, hsa-mir-1915, hsa-mir-549a, hsa-let-7a-3, hsa-mir-4648, hsa-mir-211, hsa-mir-18a, hsa-mir-1303, hsa-mir-6787, hsa-mir-4696, hsa-mir-410, hsa-mir-10394, hsa-mir-3611, hsa-mir-3141, hsa-mir-4428, hsa-mir-33b, hsa-mir-548c, hsa-mir-4263, hsa-mir-6853, hsa-mir-7-3, hsa-mir-1539, hsa-let-7i, hsa-mir-4279, hsa-mir-412,
hsa-mir-6762, hsa-mir-630, hsa-mir-4773-2, hsa-let-7a-2, hsa-mir-9902-1, hsa-mir-548al, hsa-mir-4485, hsa-mir-4757, hsa-mir-606, hsa-mir-4292, hsa-mir-6873, hsa-mir-4312, hsa-mir-8053, hsa-mir-4793, hsa-mir-10526, hsa-mir-4256, hsa-mir-3193, hsa-mir-7975, hsa-mir-137, hsa-mir-4295, hsa-mir-541, hsa-mir-8083, hsa-mir-6820, hsa-mir-620, hsa-mir-761,
hsa-mir-6728, hsa-mir-9718, hsa-mir-4756, hsa-mir-3613, hsa-mir-5008, hsa-mir-223, hsa-mir-3648-2, hsa-mir-3922, hsa-mir-3142, hsa-mir-92a-1, hsa-mir-4667, hsa-mir-4518, hsa-mir-595, hsa-mir-5696, hsa-mir-4500, hsa-mir-1203, hsa-mir-4470, hsa-mir-145, hsa-mir-585, hsa-mir-4534, hsa-mir-943, hsa-mir-6875, hsa-mir-215, hsa-mir-4664, hsa-mir-4472-2,
hsa-mir-5682, hsa-mir-6767, hsa-mir-568, hsa-mir-6717, hsa-mir-423, hsa-mir-1302-5, hsa-mir-29a, hsa-mir-6865, hsa-mir-5692b, hsa-mir-381, hsa-mir-127, hsa-mir-4506, hsa-mir-2355, hsa-mir-4796, hsa-mir-4511, hsa-mir-3064, hsa-mir-96, hsa-mir-4714, hsa-mir-450b, hsa-mir-660, hsa-mir-376a-2, hsa-mir-548ay, hsa-mir-362, hsa-mir-6799, hsa-mir-1323,
hsa-mir-4296, hsa-mir-8066, hsa-mir-6784, hsa-mir-6814, hsa-mir-3140, hsa-mir-548u, hsa-mir-105-1, hsa-mir-3146, hsa-mir-148a, hsa-mir-4776-2, hsa-mir-6780b, hsa-mir-5089, hsa-mir-3198-2, hsa-mir-6716, hsa-mir-1307, hsa-mir-3929, hsa-mir-3178, hsa-mir-7705, hsa-mir-941-1, hsa-mir-6796, hsa-mir-500a, hsa-mir-493, hsa-mir-5590, hsa-mir-2467, hsa-mir-138-2,
hsa-mir-3926-1, hsa-mir-6825

microRNA set: CEBPB
